Organism: Xenopus tropicalis
Source: Gene Ontology annotations
Aspect: cellular component
Evidence codes: ISS sequence or structural similarity

Genes annotated directly (1):
- shisa9 (shisa family member 9): part of, ISS

Further genes annotated to more specific terms (29):
abhd6, cacng2, cacng3, cacng4, cacng5, cacng7, cacng8, gria1, gria2, gria3, gria4, grid1, grid2, grik1, grik2, grik3, grik4, grik5, grik5l, grin1, grin2a, grin2b, grin2c, grin2d, shisa6,
shisa8, vwc2, vwc2l, vwc2l.2

GO term: ionotropic glutamate receptor complex
A multimeric assembly of four or five subunits which form a structure with an extracellular N-terminus and a large loop that together form the ligand binding domain. The C-terminus is intracellular. The ionotropic glutamate receptor complex itself acts as a ligand-gated ion channel; on binding glutamate, charged ions pass through a channel in the center of the receptor complex.
Identifier: GO:0008328
Parent terms: is a monoatomic ion channel complex; is a neurotransmitter receptor complex
Child terms with annotated genes: NMDA selective glutamate receptor complex (5); AMPA glutamate receptor complex (20); kainate selective glutamate receptor complex (5)
